Organism: Macaca mulatta
Source: Gene Ontology annotations
Aspect: biological process
Evidence codes: IBA biological aspect of ancestor; IEA electronic annotation; ISS sequence or structural similarity

Genes annotated directly (2):
- TBC1D8B (TBC1 domain family member 8B): involved in, IBA; IEA
- CD34 (CD34 molecule): involved in, IEA; ISS

Genes annotated directly: involved in, IEA (9):
EDN1 EDNRA H9H2V9 JCHAIN KIRREL1 MCAM MYO1E SULF1 SULF2

GO term: glomerular filtration
The process in which plasma is filtered through the glomerular membrane which consists of capillary endothelial cells, the basement membrane, and epithelial cells. The glomerular filtrate is the same as plasma except it has no significant amount of protein.
Identifier: GO:0003094
Parent terms: is a renal filtration
